GO term: pseudopodium membrane
Species: Canis lupus familiaris
Database: Gene Ontology annotations
Description: The portion of the plasma membrane surrounding a pseudopodium.
Identifier: GO:0031260
Parent terms: is a cell projection membrane; part of pseudopodium
Aspect: cellular component
Evidence codes: IEA electronic annotation

Genes annotated directly (1):
- RAB25 (RAB25, member RAS oncogene family): located in, IEA
